Organism: Candida parapsilosis CDC317
Source: Gene Ontology annotations
Aspect: biological process
Evidence codes: IEA electronic annotation

Genes annotated directly (1):
- CPAR2_407590 (uncharacterized protein): acts upstream of or within, IEA

Further genes annotated to more specific terms (1):
- CPAR2_800920 (uncharacterized protein)

GO term: outer mitochondrial membrane organization
A process that is carried out at the cellular level which results in the assembly, arrangement of constituent parts, or disassembly of the mitochondrial outer membrane.
Identifier: GO:0007008
Synonyms: outer mitochondrial membrane organisation
Parent terms: is a mitochondrial membrane organization
Child terms with annotated genes: protein insertion into mitochondrial outer membrane (1); mitochondrial outer membrane translocase complex assembly (1)
